PMC7940623-41467 2021 21725 MOESM11 ESM.xlsx-Extended Data Table 9 regulons-SHOX2 Extended SHOX2
Homo sapiens, Enrichr library Rummagene transcription factors

Study: PMC7940623
Set type: gene sets mined from supplementary tables of open-access papers
Resource: https://rummagene.com/

Genes (14):
- RASSF8 (Ras association domain family member 8)
- MDGA1 (MAM domain containing glycosylphosphatidylinositol anchor 1)
- HOXB8 (homeobox B8)
- KCTD1 (potassium channel tetramerization domain containing 1)
- SULF2 (sulfatase 2)
- SATB1 (SATB homeobox 1)
- CDK6 (cyclin dependent kinase 6)
- RBMS2 (RNA binding motif single stranded interacting protein 2)
- INPPL1 (inositol polyphosphate phosphatase like 1)
- SHOX2 (SHOX homeobox 2)
- ASPNAT (aspartate N-acetyltransferase)
- SLC4A2 (solute carrier family 4 member 2)
- SLIT2 (slit guidance ligand 2)
- SCRT1 (scratch family transcriptional repressor 1)
